Organism: Homo sapiens
Source: ChEA3 tissue library, retina
Content: genes co-expressed with the factor in samples of this tissue

Co-expressed genes (300):
HOXA13, POU2AF2, PSCA, CT83, ALPI, C11orf86, MAGEB2, ALPG, HOXA11, CTC-295J13.3, S100P, MISP, PRSS21, RPS24P17, PAGE1, ALPP, HOXC11, RP11-599B13.9, BST2, PCSK9, CPS1, AKAP8P1, MAGEA3, SPINK6, RAP2CP1,
RP11-470B22.1, TLX3, ART1, SLC12A3, OSBPL5, HOXA10-HOXA9, MRPS35P3, HOXA10, RP11-471M2.4, RP3-406C18.1, MAGEA6, MAGEB6, KCNK15, PNKDP1, MAGEA9, RP11-736N17.9, EIF1P4, RP11-762N20.1, PTGES, RP11-748H22.1, PKP3, GDA, DUSP9, AC092570.1, AC006130.4,
CCN5, HOXC13, SLC25A24P1, IGHV1OR15-4, RP11-361C13.1, AC087762.1, H2AC19, HOXC10, NPY4R2, TPT1P12, ABCC2, EPPK1, RRM1, RP11-313M3.1, PTMAP4, RPL18P13, TNFSF9, CLDN7, LY6K, PRR23A, S100A4, PRAC2, MSLNL, EPGN, DNMT3L,
MCRIP2P1, CTD-2139B15.1, EVPLL, CD24P2, SSU72P6, MSLN, LGALS9B, RP11-666O2.4, H3C15, H3C14, PZP, ZFHX3, PDE1A, MAGEB17, RP1-142F18.2, GLP2R, CH17-38B12.4, TESC, RP11-144G6.13, MTND3P1, ASS1P1, CFD, TMEM238, H3C13, AC016577.1,
RHOV, RNY4P13, ENPP7, STUM, SAPCD2P3, RP11-775A1.2, MYPN, RP1-85D24.1, ATP5MC1P6, MYZAP, MFSD12, RP11-810P12.1, AVPI1, ECEL1P1, FZD10, CTB-159G17.4, IGFL1P1, H4C9, RP1-169K13.3, TEKTIP1, NPY4R, NXPE2, RP11-460N20.3, EN2, HMGN1P16,
ANXA8, C19orf33, GJB3, SSU72L4, RP1-4G17.5, SNRPCP5, IMPA2, SLC7A5P2, RNF182, SNX18P2, CD70, RHOG, AC009133.22, HPDL, TFRC, ECEL1P3, RP11-589M2.1, SOX17, DNPH1, SERPINB5, H3C10, HOXA6, PASD1, CTD-3222D19.2, SLC43A3,
OR51R1P, FGL1, OXCT1, HOXC5, CAPG, H2AJ, H3C4, H2AC12, RP11-448K10.1, SACK1A, NKX2-3, CH507-9B2.2, AL022344.2, CBY3, RP13-766D20.1, TMPRSS3, RP11-718M20.5, PITX1, H1-1, CTD-2138O14.1, VTI1BP4, MAGEA12, SPINK13, GCHFR, PRTN3,
OAS1, CDA, HMX3, RP11-354B3.1, AGFG2, GAL, RPS2P25, H3P26, RP11-864G5.8, H4C14, ZBTB45P2, CALHM3, H4C11, SLC27A2, ZNF831, GKN2, CDYL2, LENG9, STAT5A, SRMS, RP11-712L6.8, RNF223, PGAP2, NDRG1, SSTR1,
H3C9P, RP11-350O14.18, PLAAT2, RP11-864G5.7, SEC14L4, PRR25, GPATCH4, FOXL2, NDUFC2, RP3-363L9.1, CARD10, MYC, HNRNPA1P33, BAG1, SVEP1, ALOX12B, PRPS2, BRINP3, SIK1, LAMC3, ANXA2R, FOXD3, MCAT, OTULINL, RP11-145E5.5,
CTC-429P9.4, RP11-1223D19.6, CU104787.1, H2BC15, RPS4XP12, RP11-507F16.1, AP000358.5, PDHA1, AC007136.1, PDCD6, RP11-573D15.1, TINCR, EIF2S3, BIK, H3C8, EBP, ASS1, PRDM15, AL022578.1, H2BC7, RP11-259G18.1, KAZALD1, RNF225, H2BC12, NME1P1,
MRM3, RP1-27C22.1, MBNL3, FRAT2, HRCT1, AC007326.1, SAMD9, ZG16B, RP11-603B24.6, CTD-2015B23.2, FEN1, H2AC13, MCM2, TCFL5, BRIX1, H2AC7, H4C16, LRFN4, DDIT4, CITED4, AVPR2, RP11-263F14.3, PMM2P1, HTATIP2, TRIM29,
MRPL36, ALPK2, H2AC21, SCCPDH, VAMP8, H4C1, ESRP2, NUP98, H2BC17, TBX1, HMG20B, PON2, OOSP1P1, CTD-2165H16.3, COX6CP2, H2AC15, STS, OR2S2, CHAF1A, GEMIN4, HOXB6, MACROD1, CTC-479C5.11, GATA2, RP11-155N3.4

Transcription factor: FOXN1 (forkhead box N1)
